MP:0002650 abnormal ameloblast morphology
Mus musculus, Enrichr library MGI Mammalian Phenotype 2017

Set type: genes associated with a phenotype

Genes (11):
- Ambn (ameloblastin)
- Amelx (amelogenin, X-linked)
- Bcl11b (B cell leukemia/lymphoma 11B)
- Enam (enamelin)
- Fam20a (FAM20A, golgi associated secretory pathway pseudokinase)
- Lama3 (laminin, alpha 3)
- Nectin1 (nectin cell adhesion molecule 1)
- Pax9 (paired box 9)
- Postn (periostin, osteoblast specific factor)
- Sp3 (trans-acting transcription factor 3)
- Sp6 (trans-acting transcription factor 6)
